Organism: Homo sapiens
Source: miEAA, GO Annotations indirect mature

microRNAs (182):
hsa-miR-92a-2-5p, hsa-miR-214-5p, hsa-miR-372-3p, hsa-miR-1205, hsa-miR-1273h-5p, hsa-miR-3613-3p, hsa-miR-519c-3p, hsa-miR-3689d, hsa-miR-4433a-3p, hsa-miR-2467-3p, hsa-miR-4731-3p, hsa-miR-30c-1-3p, hsa-miR-6852-5p, hsa-miR-4722-5p, hsa-miR-1184, hsa-miR-7160-5p, hsa-miR-4457, hsa-miR-17-3p, hsa-miR-4710, hsa-miR-21-5p, hsa-miR-520c-3p, hsa-miR-149-3p, hsa-miR-339-5p, hsa-miR-6799-5p, hsa-miR-3125,
hsa-miR-6884-5p, hsa-miR-3689b-3p, hsa-miR-192-5p, hsa-miR-6510-5p, hsa-miR-374c-5p, hsa-miR-6737-5p, hsa-miR-6780b-5p, hsa-miR-4747-5p, hsa-miR-887-5p, hsa-miR-6893-5p, hsa-miR-3916, hsa-miR-6132, hsa-miR-155-5p, hsa-miR-3158-5p, hsa-miR-4801, hsa-miR-302f, hsa-miR-6859-5p, hsa-miR-6840-3p, hsa-miR-6819-5p, hsa-miR-3689c, hsa-miR-4474-3p, hsa-miR-5000-5p, hsa-miR-6758-5p, hsa-miR-4450, hsa-miR-3689a-3p,
hsa-miR-6762-3p, hsa-miR-6769a-5p, hsa-miR-541-3p, hsa-miR-455-5p, hsa-miR-186-5p, hsa-miR-302d-3p, hsa-miR-6747-5p, hsa-miR-562, hsa-miR-375-3p, hsa-miR-924, hsa-miR-654-5p, hsa-miR-6783-5p, hsa-miR-6728-3p, hsa-miR-604, hsa-miR-519a-3p, hsa-miR-4725-3p, hsa-miR-93-3p, hsa-miR-5196-5p, hsa-miR-4514, hsa-miR-3678-3p, hsa-miR-4668-5p, hsa-miR-6511a-5p, hsa-miR-6779-5p, hsa-miR-4764-5p, hsa-miR-935,
hsa-miR-4428, hsa-miR-4651, hsa-miR-4649-3p, hsa-miR-4768-3p, hsa-miR-3614-5p, hsa-miR-6748-3p, hsa-miR-4692, hsa-miR-665, hsa-miR-608, hsa-miR-4739, hsa-miR-373-3p, hsa-miR-449b-3p, hsa-miR-342-5p, hsa-miR-3913-5p, hsa-miR-6780a-5p, hsa-miR-17-5p, hsa-miR-939-3p, hsa-miR-6757-5p, hsa-miR-30a-5p, hsa-miR-4726-3p, hsa-miR-1343-3p, hsa-miR-3173-3p, hsa-miR-1321, hsa-miR-1827, hsa-miR-3170,
hsa-miR-513c-5p, hsa-miR-219b-3p, hsa-miR-6836-5p, hsa-miR-3122, hsa-miR-6792-5p, hsa-miR-30b-3p, hsa-miR-7856-5p, hsa-miR-6769b-5p, hsa-miR-7106-5p, hsa-miR-6878-5p, hsa-miR-6808-5p, hsa-miR-6855-5p, hsa-miR-520a-3p, hsa-miR-4330, hsa-miR-302a-3p, hsa-miR-940, hsa-miR-514b-5p, hsa-miR-302b-3p, hsa-miR-4477b, hsa-miR-485-3p, hsa-miR-4271, hsa-miR-539-3p, hsa-miR-5047, hsa-miR-6857-5p, hsa-miR-5681a,
hsa-miR-6788-5p, hsa-miR-6783-3p, hsa-miR-7854-3p, hsa-miR-140-3p, hsa-miR-6500-3p, hsa-miR-6785-5p, hsa-miR-4786-5p, hsa-miR-8085, hsa-miR-520b-3p, hsa-miR-92a-1-5p, hsa-miR-1301-3p, hsa-miR-30c-2-3p, hsa-miR-5572, hsa-miR-4664-5p, hsa-miR-4478, hsa-miR-627-5p, hsa-miR-769-5p, hsa-miR-520e-3p, hsa-miR-491-5p, hsa-miR-24-3p, hsa-miR-647, hsa-miR-7515, hsa-miR-3929, hsa-miR-302c-3p, hsa-miR-7-5p,
hsa-miR-3192-5p, hsa-miR-3202, hsa-miR-16-5p, hsa-miR-6851-5p, hsa-miR-4756-5p, hsa-miR-6891-5p, hsa-miR-1288-5p, hsa-miR-520d-3p, hsa-miR-4728-5p, hsa-miR-6742-3p, hsa-miR-145-5p, hsa-miR-2355-5p, hsa-miR-1910-3p, hsa-miR-6513-5p, hsa-miR-493-3p, hsa-miR-3064-3p, hsa-miR-183-5p, hsa-miR-302e, hsa-miR-655-3p, hsa-miR-5571-5p, hsa-miR-519b-3p, hsa-miR-6731-5p, hsa-miR-597-3p, hsa-miR-6883-5p, hsa-miR-6804-5p,
hsa-miR-10a-5p, hsa-miR-215-5p, hsa-miR-7156-3p, hsa-miR-485-5p, hsa-miR-450a-1-3p, hsa-miR-6812-5p, hsa-miR-124-3p

microRNA set: gamma-secretase complex (GO:0070765)
